Organism: Caenorhabditis elegans
Source: ChIP-Atlas target genes
Method: ChIP-seq peaks within 1 kb of the transcription start site, averaged over public experiments; at most 1,000 genes are listed

Genes ranked by mean peak score (86):
- C55C3.8 (Protein kinase domain-containing protein)
- Y80D4G.2 (DUF3955 domain-containing protein)
- C26H9A.3 (Transcriptional regulator)
- Y57G11C.8 (Cyclin N-terminal domain-containing protein)
- frm-5.2 (FERM domain (protein4.1-ezrin-radixin-moesin) family)
- srh-246 (Serpentine Receptor, class H)
- Y62E10A.3 (Major sperm protein)
- trf-2 (MATH domain-containing protein)
- Y51B9A.5 (Ovule protein)
- T13G4.4 (Hcy-binding domain-containing protein)
- str-52 (7TM_GPCR_Srx domain-containing protein)
- srbc-20 (Serpentine Receptor, class BC (Class B-like))
- clec-9 (C-type LECtin)
- C04A11.5 (Oligoendopeptidase F)
- clec-223 (C-type lectin domain-containing protein)
- sre-47 (Serpentine Receptor, class E (Epsilon))
- srsx-6 (G-protein coupled receptors family 1 profile domain-containing protein)
- T13C5.6 (Phosphatidic acid phosphatase type 2/haloperoxidase domain-containing protein)
- C14F11.7 (EB domain-containing protein)
- Y71A12B.12 (Protein zer-1 homolog;Protein zyg-11 homolog B)
- B0284.3 (RRM domain-containing protein)
- sre-23 (Serpentine Receptor, class E (Epsilon))
- T02E1.2 (Fungal_trans domain-containing protein)
- klp-6 (Kinesin-like protein)
- F39E9.14 (uncharacterized protein)
- pqn-90 (Prion-like-(Q/N-rich)-domain-bearing protein)
- Y105C5A.10 (F-box domain-containing protein)
- elk-2 (ELK transcription factor homolog)
- srx-115 (7TM GPCR serpentine receptor class x (Srx) domain-containing protein)
- Y8A9A.2 (Flo11 domain-containing protein)
- K08D8.6 (CUB-like domain-containing protein;CUB_2 domain-containing protein)
- mpk-2 (Mitogen-activated protein kinase)
- spe-15 (Myosin VI cargo binding domain-containing protein;Myosin motor domain-containing protein)
- Y47H10A.4 (Decapping nuclease)
- his-18 (Histone H4)
- his-17 (Histone H3)
- frpr-13 (G-protein coupled receptors family 1 profile domain-containing protein)
- pqn-78 (Prion-like-(Q/N-rich)-domain-bearing protein)
- F55A11.6 (GST C-terminal domain-containing protein)
- F55C5.17 (uncharacterized protein)
- ints-8 (INTegrator complex Subunit homolog)
- pdl-1 (Phosphodiesterase delta-like protein)
- chst-1 (Carbohydrate sulfotransferase chst-1)
- C41C4.9 (uncharacterized protein)
- his-54 (Histone H2B 2)
- his-53 (Histone H2A)
- his-52 (Histone H2B 2)
- his-51 (Histone H2A)
- his-22 (Histone H2B 2)
- his-21 (Histone H2A)
- his-20 (Histone H2B 2)
- his-19 (Histone H2A)
- hxk-3 (Phosphotransferase)
- msrp-2 (MS Related Protein)
- col-181 (Nematode cuticle collagen N-terminal domain-containing protein)
- spcs-3 (Signal peptidase complex subunit 3)
- K12H4.6 (uncharacterized protein)
- K12H4.5 (uncharacterized protein)
- K12H4.3 (Ribosome biogenesis protein BRX1 homolog)
- K08D8.1 (DUF4887 domain-containing protein)
- pcrg-1 (Parkin coregulated gene protein homolog)
- E04F6.6 (uncharacterized protein)
- set-25 (Histone-lysine N-methyltransferase set-25)
- M01F1.9 (Arrestin_N domain-containing protein)
- gcy-33 (Soluble guanylate cyclase gcy-33;guanylate cyclase)
- cye-1 (G1/S-specific cyclin-E)
- cpr-9 (Peptidase C1A papain C-terminal domain-containing protein)
- frm-7 (FERM domain-containing protein)
- cfim-2 (Cleavage and polyadenylation specificity factor subunit 6;RRM domain-containing protein)
- W01D2.3 (Receptor expression-enhancing protein)
- ppat-1 (Amidophosphoribosyltransferase)
- F13C5.2 (Bromo domain-containing protein)
- ets-5 (ETS domain-containing protein;ETS domain-containing transcription factor ets-5)
- Y48G10A.2 (E3 ubiquitin-protein ligase UBR7;RING-type E3 ubiquitin transferase)
- atx-2 (Ataxin-2 homolog;Sm domain-containing protein)
- ecps-1 (Proteasome component Ecm29 N-terminal domain-containing protein)
- acs-13 (Long-chain-fatty-acid--CoA ligase)
- Y62H9A.7 (ORF12)
- wrt-3 (Warthog protein 3)
- Y43F8B.2 (GSKIP domain-containing protein)
- ZK1053.2 (uncharacterized protein)
- C14B9.3 (uncharacterized protein)
- mlcd-1 (Malonyl-CoA decarboxylase, mitochondrial)
- C53C11.4 (uncharacterized protein)
- T24B8.3 (Prothymosin alpha)
- alg-2 (Protein argonaute-1)

Factor: npp-3 (Nuclear Pore complex Protein)
